# L-779,976

Organism: Homo sapiens
Source: Probes & Drugs

Targets (5):
- SSTR4 (somatostatin receptor 4): biochemical pActivity 6.51
- SSTR2 (somatostatin receptor 2): biochemical pActivity 10.3
- SSTR1 (somatostatin receptor 1): biochemical pActivity 5.56
- SSTR5 (somatostatin receptor 5): biochemical pActivity 5.37
- SSTR3 (somatostatin receptor 3): biochemical pActivity 6.14
